Gene signatures from one study
Organism: Homo sapiens
Source: MSigDB 2026.2.Hs, chemical and genetic perturbations

8 genes: CD55, DUSP1, FDX1, GDE1, GZMB, MT2A, STAR, VEGFA
These are: Genes up-regulated in rFSH-17 cells (primary granulosa) after stimulation with FSH. Source: Table 1A. Study organism: Rattus norvegicus.
Set name: SASSON_FSH_RESPONSE

Publication: Sasson R et al., PMID 12832290
Abstract: Follicle-stimulating hormone (FSH) controls the development of follicle-enclosed oocytes in the mammalian ovary by interacting with specific receptors located exclusively on granulosa cells. Its biological activity involves stimulation of intercellular communication, intracellular signaling, and up-regulation of steroidogenesis; the entire spectrum of genes regulated by FSH is not yet fully characterized. We have established monoclonal rat FSH-responsive granulosa cell lines that express FSH receptors at 20-fold higher rates than with primary cells, and thus increased the probability of yielding a distinct spectrum of genes modulated by FSH. Using Affymetrix DNA microarrays, we discovered 11 genes not reported earlier to be up-regulated by FSH and 9 genes not reported earlier to be down-regulated by FSH. Modulation of signal transduction associated with G-protein signaling, phosphorylation of proteins, and intracellular-extracellular ion balance was suggested by up-regulation of decay accelerating factor GPI-form precursor (DAF), membrane interacting protein RGS16, protein tyrosine phosphatase (PTPase), oxidative stress-inducible protein tyrosine phosphatase (OSIPTPase), and down-regulation of rat prostatic acid phosphatase (rPAP), Na+, K+-ATPase, and protein phosphatase 1beta. Elevation in granzyme-like proteins 1 and 3, and natural killer (NK) cell protease 1 (NKP-1) along with reduction in carboxypeptidase E indicates possible FSH-mediated preparation of the cells for apoptosis. Up-regulation of vascular endothelial growth factors indicates the ability of FSH to produce angiogenic factors upon their maturation; whereas, reduction in insulin-like growth factor binding protein (IGFBP3) indicates its increased potential to promote p53-induced apoptosis. Striking similarities in FSH modulation of gene expression were found in primary cultures of human granulosa cells obtained from IVF patients although these cells expressed only 1% of FSH receptor compared with immortalized rat cells, as indicated by microarray technique, which probably is in the normal range of expression of this receptor in nontransformed cells. These findings should increase our understanding of the mechanism of FSH action in stimulating development of the ovarian follicular cells, of intracellular and intercellular communication, and of increasing the potential of ovarian follicular cells to undergo apoptosis during the process of selection of the dominant follicle.
